Organism: Homo sapiens
Source: KEA3, The Kinase Library library
Content: substrates predicted from peptide-array kinase motifs

Predicted substrates (81):
- AKAP8 (A-kinase anchoring protein 8)
- ALK (ALK receptor tyrosine kinase)
- ARHGDIA (Rho GDP dissociation inhibitor alpha)
- ATP5PD (ATP synthase peripheral stalk subunit d)
- BCLAF1 (BCL2 associated transcription factor 1)
- BCS1L (BCS1 ubiquinol-cytochrome c reductase complex chaperone)
- BLVRA (biliverdin reductase A)
- CDK12 (cyclin dependent kinase 12)
- CEP170 (centrosomal protein 170)
- CSF1R (colony stimulating factor 1 receptor)
- CSF2RB (colony stimulating factor 2 receptor subunit beta)
- CSRP1 (cysteine and glycine rich protein 1)
- CSRP2 (cysteine and glycine rich protein 2)
- CTTN (cortactin)
- DDX17 (DEAD-box helicase 17)
- EIF3C (eukaryotic translation initiation factor 3 subunit C)
- EIF3CL (eukaryotic translation initiation factor 3 subunit C like)
- ELMO1 (engulfment and cell motility 1)
- FBXO11 (F-box protein 11)
- FLNA (filamin A)
- HNRNPA2B1 (heterogeneous nuclear ribonucleoprotein A2/B1)
- HNRNPA3 (heterogeneous nuclear ribonucleoprotein A3)
- HNRNPL (heterogeneous nuclear ribonucleoprotein L)
- HPSE (heparanase)
- INPP4B (inositol polyphosphate-4-phosphatase type II B)
- JUP (junction plakoglobin)
- KLC2 (kinesin light chain 2)
- LASP1 (LIM and SH3 protein 1)
- LAT2 (linker for activation of T cells family member 2)
- LHX3 (LIM homeobox 3)
- NHLRC2 (NHL repeat containing 2)
- NPM1 (nucleophosmin 1)
- PADI2 (peptidyl arginine deiminase 2)
- PDGFRA (platelet derived growth factor receptor alpha)
- PDGFRB (platelet derived growth factor receptor beta)
- PHB2 (prohibitin 2)
- PINK1 (PTEN induced kinase 1)
- PLD2 (phospholipase D2)
- POLR1G (RNA polymerase I subunit G)
- PPP1R8 (protein phosphatase 1 regulatory subunit 8)
- PTGS2 (prostaglandin-endoperoxide synthase 2)
- PTPN6 (protein tyrosine phosphatase non-receptor type 6)
- RANBP2 (RAN binding protein 2)
- RAPH1 (Ras association (RalGDS/AF-6) and pleckstrin homology domains 1)
- RB1 (RB transcriptional corepressor 1)
- RBBP6 (RB binding protein 6, ubiquitin ligase)
- RBM3 (RNA binding motif protein 3)
- RBM39 (RNA binding motif protein 39)
- RCC2 (regulator of chromosome condensation 2)
- RGPD1 (RANBP2 like and GRIP domain containing 1)
- RGPD2 (RANBP2 like and GRIP domain containing 2)
- RGPD3 (RANBP2 like and GRIP domain containing 3)
- RGPD4 (RANBP2 like and GRIP domain containing 4)
- ROR1 (ROR family WNT receptor 1)
- SCAF1 (SR-related CTD associated factor 1)
- SEPTIN7 (septin 7)
- SLC20A1 (solute carrier family 20 member 1)
- SLC20A2 (solute carrier family 20 member 2)
- SPRR2B (small proline rich protein 2B)
- SRRM2 (serine/arginine repetitive matrix 2)
- SRSF1 (serine and arginine rich splicing factor 1)
- SRSF10 (serine and arginine rich splicing factor 10)
- SRSF9 (serine and arginine rich splicing factor 9)
- TAOK1 (TAO kinase 1)
- TAOK2 (TAO kinase 2)
- TAOK3 (TAO kinase 3)
- TBC1D3 (TBC1 domain family member 3)
- THRAP3 (thyroid hormone receptor associated protein 3)
- TJP2 (tight junction protein 2)
- TNNI3 (troponin I3, cardiac type)
- TNS3 (tensin 3)
- TRA2A (transformer 2 alpha homolog)
- TTN (titin)
- TUT7 (terminal uridylyl transferase 7)
- USP54 (ubiquitin specific peptidase 54)
- VAV1 (vav guanine nucleotide exchange factor 1)
- VAV2 (vav guanine nucleotide exchange factor 2)
- VHL (von Hippel-Lindau tumor suppressor)
- YBX1 (Y-box binding protein 1)
- YBX3 (Y-box binding protein 3)
- ZC3H4 (zinc finger CCCH-type containing 4)

Kinase: LIMK1 (LIM domain kinase 1)
